microRNA: rno-miR-299a-3p
Species: Rattus norvegicus
Database: miRDB v6.0
Method: targets predicted by MirTarget, scored from 50 to 100; a score above 80 is most likely real

Predicted targets, score 80 to 90 (14):
Abhd15, Fank1, Farp2, Ggps1, Klrc2, Ngfr, Parpbp, Plekha3, Ptcd3, Rig1, Tbck, Tril, Ube2h, Zfp202

Predicted targets, score 90 to 100 (15):
- Add1 (adducin 1)
- Ccp110 (centriolar coiled-coil protein 110)
- Cxhxorf38 (similar to human chromosome X open reading frame 38)
- Ddx24 (DEAD-box helicase 24)
- Itgb2 (integrin subunit beta 2)
- Lats2 (large tumor suppressor kinase 2)
- Map10 (microtubule-associated protein 10)
- Myzap (myocardial zonula adherens protein)
- Prss22 (serine protease 22)
- Surf2 (surfeit 2)
- Tcf4 (transcription factor 4)
- Tfb1m (transcription factor B1, mitochondrial)
- Wdr20 (WD repeat domain 20)
- Zfp189 (zinc finger protein 189)
- Zfp207 (zinc finger protein 207)
